Set: MP:0004946 abnormal regulatory T cell physiology
Species: Mus musculus
Database: Enrichr library MGI Mammalian Phenotype 2017
Set type: genes associated with a phenotype

Genes (20):
Adcyap1, Aire, Ccl1, Cd247, Cd274, Cd3e, Dtx1, Foxp3, Gpr15, Ido2, Il10, Il2, Il2ra, Il9r, Mir125a, Mir146, Rnf128, Rxra, Sell, Zap70
